Organism: Homo sapiens
Source: miEAA, GO Annotations indirect mature

microRNAs (216):
hsa-let-7a-3p, hsa-let-7a-5p, hsa-let-7b-3p, hsa-let-7b-5p, hsa-let-7f-1-3p, hsa-let-7f-2-3p, hsa-let-7f-5p, hsa-miR-1-3p, hsa-miR-100-5p, hsa-miR-103a-3p, hsa-miR-106b-5p, hsa-miR-107, hsa-miR-10a-5p, hsa-miR-1185-1-3p, hsa-miR-1185-2-3p, hsa-miR-1224-5p, hsa-miR-1226-3p, hsa-miR-1228-3p, hsa-miR-124-3p, hsa-miR-1245a, hsa-miR-1250-3p, hsa-miR-1252-5p, hsa-miR-1255a, hsa-miR-1255b-2-3p, hsa-miR-1255b-5p,
hsa-miR-128-3p, hsa-miR-1283, hsa-miR-1304-5p, hsa-miR-1306-5p, hsa-miR-130b-5p, hsa-miR-1321, hsa-miR-135a-3p, hsa-miR-140-5p, hsa-miR-145-5p, hsa-miR-148b-3p, hsa-miR-152-5p, hsa-miR-155-5p, hsa-miR-15a-5p, hsa-miR-15b-5p, hsa-miR-16-2-3p, hsa-miR-16-5p, hsa-miR-17-5p, hsa-miR-181a-5p, hsa-miR-181b-5p, hsa-miR-181c-5p, hsa-miR-181d-5p, hsa-miR-182-3p, hsa-miR-185-5p, hsa-miR-186-5p, hsa-miR-187-5p,
hsa-miR-192-5p, hsa-miR-193b-3p, hsa-miR-194-3p, hsa-miR-195-3p, hsa-miR-195-5p, hsa-miR-1976, hsa-miR-204-5p, hsa-miR-20a-5p, hsa-miR-20b-3p, hsa-miR-20b-5p, hsa-miR-211-5p, hsa-miR-2110, hsa-miR-215-5p, hsa-miR-2355-5p, hsa-miR-27a-3p, hsa-miR-30a-3p, hsa-miR-30d-3p, hsa-miR-30e-3p, hsa-miR-3134, hsa-miR-3156-3p, hsa-miR-3162-5p, hsa-miR-3165, hsa-miR-3190-3p, hsa-miR-323b-5p, hsa-miR-328-3p,
hsa-miR-329-3p, hsa-miR-335-5p, hsa-miR-34a-5p, hsa-miR-3529-5p, hsa-miR-3605-5p, hsa-miR-3614-5p, hsa-miR-362-3p, hsa-miR-3622a-3p, hsa-miR-3622b-3p, hsa-miR-363-5p, hsa-miR-3672, hsa-miR-3679-3p, hsa-miR-377-3p, hsa-miR-379-5p, hsa-miR-383-5p, hsa-miR-3915, hsa-miR-3927-3p, hsa-miR-3928-3p, hsa-miR-3941, hsa-miR-410-5p, hsa-miR-424-5p, hsa-miR-4268, hsa-miR-4271, hsa-miR-4275, hsa-miR-4276,
hsa-miR-4279, hsa-miR-4287, hsa-miR-4301, hsa-miR-4306, hsa-miR-4325, hsa-miR-4434, hsa-miR-4468, hsa-miR-4474-3p, hsa-miR-4476, hsa-miR-4486, hsa-miR-4516, hsa-miR-4519, hsa-miR-4524b-3p, hsa-miR-4531, hsa-miR-4533, hsa-miR-4534, hsa-miR-4638-5p, hsa-miR-4644, hsa-miR-4649-5p, hsa-miR-4652-3p, hsa-miR-4662a-3p, hsa-miR-4685-3p, hsa-miR-4689, hsa-miR-4690-3p, hsa-miR-4690-5p,
hsa-miR-4703-3p, hsa-miR-4722-3p, hsa-miR-4725-3p, hsa-miR-4733-5p, hsa-miR-4739, hsa-miR-4756-5p, hsa-miR-4765, hsa-miR-4768-3p, hsa-miR-4789-5p, hsa-miR-4793-3p, hsa-miR-4797-5p, hsa-miR-4802-3p, hsa-miR-494-5p, hsa-miR-497-5p, hsa-miR-5000-5p, hsa-miR-5002-5p, hsa-miR-508-5p, hsa-miR-5087, hsa-miR-5190, hsa-miR-5192, hsa-miR-5193, hsa-miR-519d-3p, hsa-miR-544b, hsa-miR-5571-5p, hsa-miR-5585-3p,
hsa-miR-5586-3p, hsa-miR-561-5p, hsa-miR-5685, hsa-miR-5703, hsa-miR-582-3p, hsa-miR-597-3p, hsa-miR-603, hsa-miR-6077, hsa-miR-615-3p, hsa-miR-621, hsa-miR-640, hsa-miR-6512-3p, hsa-miR-660-3p, hsa-miR-661, hsa-miR-6716-5p, hsa-miR-6720-5p, hsa-miR-6727-3p, hsa-miR-6729-5p, hsa-miR-6730-3p, hsa-miR-6745, hsa-miR-6747-3p, hsa-miR-6749-3p, hsa-miR-6757-3p, hsa-miR-6760-5p, hsa-miR-6765-3p,
hsa-miR-6770-5p, hsa-miR-6778-3p, hsa-miR-6780b-5p, hsa-miR-6790-3p, hsa-miR-6793-3p, hsa-miR-6816-3p, hsa-miR-6821-3p, hsa-miR-6830-5p, hsa-miR-6831-5p, hsa-miR-6832-3p, hsa-miR-6838-5p, hsa-miR-6840-3p, hsa-miR-6849-3p, hsa-miR-6856-3p, hsa-miR-6858-5p, hsa-miR-6864-3p, hsa-miR-6876-5p, hsa-miR-6894-5p, hsa-miR-7-5p, hsa-miR-7108-5p, hsa-miR-711, hsa-miR-7162-3p, hsa-miR-759, hsa-miR-766-3p, hsa-miR-7703,
hsa-miR-802, hsa-miR-8060, hsa-miR-8070, hsa-miR-8075, hsa-miR-8079, hsa-miR-8082, hsa-miR-8485, hsa-miR-873-3p, hsa-miR-890, hsa-miR-9-5p, hsa-miR-92a-3p, hsa-miR-93-5p, hsa-miR-939-3p, hsa-miR-942-3p, hsa-miR-98-3p, hsa-miR-99b-5p

microRNA set: aldehyde dehydrogenase (NAD+) activity (GO:0004029)
